WDR33
Homo sapiens, Enrichr library BioPlex 2017

Set type: proteins that physically interact with the named protein or belong to its complex
Resource: http://bioplex.hms.harvard.edu/

Genes (13):
- AHCYL2 (adenosylhomocysteinase like 2)
- CLK2 (CDC like kinase 2)
- CPSF4 (cleavage and polyadenylation specific factor 4)
- CPSF4L (cleavage and polyadenylation specific factor 4 like)
- HNRNPLL (heterogeneous nuclear ribonucleoprotein L like)
- JMJD6 (jumonji domain containing 6, arginine demethylase and lysine hydroxylase)
- LZTS2 (leucine zipper tumor suppressor 2)
- P4HA2 (prolyl 4-hydroxylase subunit alpha 2)
- P4HA3 (prolyl 4-hydroxylase subunit alpha 3)
- SNRNP70 (small nuclear ribonucleoprotein U1 subunit 70)
- TRA2A (transformer 2 alpha homolog)
- VTN (vitronectin)
- ZC3H18 (zinc finger CCCH-type containing 18)
